PMC6825275-pnas.1821745116.sd04.xlsx-UP Vs Other classes-UP Versus Other Classes In The 300-Gene Classifier From George Et Al Nat Comm 2018 PMID 29535388
Homo sapiens, Enrichr library Rummagene signatures

Study: PMC6825275, PMID:29535388
Set type: gene sets mined from supplementary tables of open-access papers
Resource: https://rummagene.com/

Labelled up (64):
A1CF, ABCB1, ACTL9, AKR1C1, AKR1C2, AKR1C3, AKR1C4, AKR7A2, AKR7A3, AKR7L, AMBP, ANGPTL3, ANKS4B, ANXA13, APOC3, AQP7, AQP7B, AQP7P3, BCS1L, CALCA, CDH16, CDH7, COX7B2, CTAG1A, CTAG1B,
ESRRA, F2, FAM178B, FGA, FGB, FGL1, GABRA1, GC, GUCA2A, GUCA2B, GUCY2C, HGD, HNF1A, HNF4A, IGFBP1, IHH, KCNE4, KIF12, KISS1, MUC13, NDUFB9, NEFM, NOP16, PROC, PTF1A,
PTGES2, RFX6, SERPINF2, SFXN4, SLC33A2, SLC39A5, SPINK1, ST6GALNAC4, STARD10, TM4SF4, TM4SF5, TMED6, TRPM6, TTR
